# Capaaap

Organism: Caenorhabditis elegans
Source: Alliance of Genome Resources curated wild-type expression

Embryonic cell of pedigree Capaaap.

Genes expressed here (2):
- hlh-1 (Myoblast determination protein 1 homolog): (Nematoda Life Stage, immunohistochemistry) PMID:2175254; (Nematoda Life Stage, RNA in situ) PMID:7607073
- pha-1 (F-box domain-containing protein;FTH domain-containing protein): (Nematoda Life Stage, in situ reporter) PMID:7607088

Identifier: WBbt:0006213
Parent terms: is a body wall muscle cell from C lineage; is a embryonic cell; is a VLL muscle
